Organism: Homo sapiens
Source: Harmonizome dataset TargetScan Predicted Conserved microRNA Targets
Set type: microRNA
Association: target gene-microRNA associations predicted using conserved miRNA seed sequences
Measurement: association by computational motif search

Genes (220):
SMCR8, SPIN2A, THSD7B, SPIN2B, SPIN1, SAXO6, TRIM36, H2AZ2, DHX15, NTN4, ELAVL1, AFF4, RBM24, MEIS1, PTPN11, NFYB, AFF3, KCNQ3, MEPE, FST, ZRANB2, PDPN, CUL3, BAIAP2, FRMD4A,
PDS5B, SPIN3, FZD5, TBCEL, HSBP1, SPOCK3, NFKBIZ, PTBP2, WTAP, HPSE2, P3H1, PSD3, TNFRSF25, PTPN12, NOVA1, NYAP2, SRSF1, ILF3, LSAMP, MAFF, TAFA5, EGR2, CUL4A, KTN1, ARFGAP3,
PCDH19, AQP1, CDK19, MID1IP1, PRPF4, NEO1, WNK1, PDZD4, LRRC4, LARP6, PPP2R5C, VEGFA, GLG1, ANTXR2, SHPK, POU3F1, HIPK3, SIRT1, GOLT1B, PCSK5, EIF4B, IRF2BP2, MIER3, ANKRD17, FGFR3,
PCDHGB3, TPBG, PCDHGA12, PCDHGA11, PCDHGB1, PCDHGA7, PCDHGA10, PCDHGB4, PCDHGA2, PCDHGA5, PCDHGA4, PCDHGA6, PCDHGA1, NSD2, PCDHGC3, PCDHGC4, PCDHGA9, PCDHGB5, PCDHGB6, PCDHGB7, PCDHGA8, PCDHGB2, PCDHGC5, PCDHGA3, CLEC5A,
PCSK2, RNF145, RANBP9, ARF3, INSIG1, TMEM168, PALM2AKAP2, NDST3, SLC35B4, FOXA1, YIPF5, ATP7A, SOX4, RIMS1, PRRC2B, WDHD1, YTHDF3, NLGN2, STK38L, SNX18, LRRC8A, REPS2, EREG, DELE1, NLGN1,
HSPB6, SNX6, FKBP1A, PEDS1-UBE2V1, MYB, UBE2V1, EBF3, ENOX2, HIPK2, DOK6, TEAD1, ARF6, AKT3, EAF1, GGNBP2, BEND3, TMEM255A, WNK3, ZNF217, MBNL1, ERG, CLASP1, SKP1, MAT2B, BACH2,
KIT, ATP6V1C1, DENR, RBMS1, IDE, ZFHX4, ZNF580, TMEM106B, SPAST, FAM78A, FOXA2, PICALM, HS2ST1, LIN28B, LMO4, MTMR9, SP4, MATR3, ADAM19, KCNJ5-AS1, EDEM1, RERE, DDX6, TSPAN3, SESTD1,
LGALSL, NR5A2, GPHN, ARHGEF38, PUM1, ANK1, TCF4, ZNF219, ANK3, LIMCH1, KPNA6, RIMKLA, SLCO3A1, HDAC4, SHC1, EDEM3, SLC26A2, UTP23, MITF, GSK3B, RIMOC1, AEBP2, ADRA2B, PLP1, XIAP,
ADARB2, TENT4B, SLC1A2, HDX, KCTD15, TSPAN14, FZD4, GABRB3, ESR1, AFF2, KCNA1, NFIB, SKI, ASPNAT, PI15, SNTB2, SHISAL1, SEPTIN3, RAB22A, RUNX1T1

Set: hsa-miR-3618
Link: http://www.targetscan.org/cgi-bin/targetscan/vert_70/targetscan.cgi?mirg=hsa-miR-3618
